MPHOSPH9 (Homo sapiens): relations recorded in curated interaction databases

MPHOSPH9 interacts with AFDN (BioGRID) [PMID 34079125]; AGBL4 (BioGRID) [PMID 36674791]; AGPS (BioGRID) [PMID 34079125]; AMOT (BioGRID) [PMID 34079125]; ANAPC2 (BioGRID) [PMID 34079125]; ANKFY1 (BioGRID) [PMID 34079125]; APEX1 (BioGRID) [PMID 28986522]; ARL10 (BioGRID) [PMID 35844135]; BFSP1 (BioGRID) [PMID 33961781]; BORCS6 (BioGRID) [PMID 34079125]; CAMSAP2 (BioGRID) [PMID 34079125]; CCDC14 (BioGRID) [PMID 24613305, 34079125]; CDC14A (IntAct/BioGRID) [PMID 27880917]; CENPJ (IntAct/BioGRID) [PMID 26638075]; CEP104 (IntAct/BioGRID) [PMID 26638075]; CEP120 (IntAct/BioGRID) [PMID 26638075]; CEP128 (IntAct/BioGRID) [PMID 26638075]; CEP135 (IntAct/BioGRID) [PMID 26638075, 34079125]; CEP162 (IntAct/BioGRID) [PMID 26638075]; CEP290 (IntAct/BioGRID) [PMID 26638075]; CEP63 (IntAct/BioGRID) [PMID 26638075]; CEP89 (IntAct/BioGRID) [PMID 26638075]; CEP97 (IntAct/BioGRID) [PMID 26638075]; CFAP184 (BioGRID) [PMID 33961781]; CNOT9 (BioGRID) [PMID 29395067].
MPHOSPH9 interacts with CNTRL (IntAct/BioGRID) [PMID 26638075]; CNTROB (IntAct/BioGRID) [PMID 26638075]; DCTN1 (BioGRID) [PMID 34079125]; DCTN2 (BioGRID) [PMID 34079125]; DEUP1 (BioGRID) [PMID 24613305]; DYNLL1 (BioGRID) [PMID 35271311]; DYNLL2 (BioGRID) [PMID 33961781, 35271311]; EGLN3 (BioGRID) [PMID 26972000]; GARRE1 (BioGRID) [PMID 29395067]; GOLGA1 (BioGRID) [PMID 34079125]; HOOK2 (IntAct) [PMID 34882091]; IKBKG (IntAct/BioGRID) [PMID 30561431]; KATNB1 (IntAct) [PMID 26929214]; KIAA0753 (BioGRID) [PMID 24613305]; KRT18 (BioGRID) [PMID 34079125]; KRT19 (BioGRID) [PMID 34079125]; KRT2 (BioGRID) [PMID 33961781]; KRT37 (BioGRID) [PMID 33961781]; KRT8 (BioGRID) [PMID 34079125]; KXD1 (BioGRID) [PMID 33961781]; LATS1 (BioGRID) [PMID 34079125]; LATS2 (BioGRID) [PMID 24255178]; LURAP1 (BioGRID) [PMID 33961781]; LZTS2 (BioGRID) [PMID 29395067]; MED4 (IntAct/BioGRID) [PMID 25281560].
MPHOSPH9 interacts with MIB1 (BioGRID) [PMID 31462741]; NDC80 (BioGRID) [PMID 34079125]; NINL (IntAct/BioGRID) [PMID 26638075, 28718761]; NUP155 (BioGRID) [PMID 34079125]; OBI1 (BioGRID) [PMID 29395067]; ODF2 (IntAct/BioGRID) [PMID 26638075]; OFD1 (IntAct/BioGRID) [PMID 26638075]; PCM1 (IntAct/BioGRID) [PMID 26638075, 34079125]; PCNT (BioGRID) [PMID 34079125]; PEX14 (BioGRID) [PMID 34079125]; PIH1D1 (IntAct) [PMID 24656813]; POC5 (IntAct/BioGRID) [PMID 26638075]; PRPH (BioGRID) [PMID 34079125]; PXN (BioGRID) [PMID 34079125]; RET (BioGRID) [PMID 26638075, 34079125]; RNF214 (BioGRID) [PMID 29395067]; RPGRIP1L (IntAct/BioGRID) [PMID 26638075]; SAMD4B (BioGRID) [PMID 29395067]; SASS6 (BioGRID) [PMID 34079125]; SEPTIN10 (BioGRID) [PMID 34079125]; SFN (IntAct/BioGRID) [PMID 36931259]; SMG6 (BioGRID) [PMID 29395067]; SNX27 (BioGRID) [PMID 34315543]; SPICE1 (IntAct/BioGRID) [PMID 26638075]; STIL (BioGRID) [PMID 34079125].
MPHOSPH9 interacts with SVIL (BioGRID) [PMID 20309963]; SYNE3 (BioGRID) [PMID 34079125]; TDRD3 (BioGRID) [PMID 29395067]; TMCO1 (IntAct/BioGRID) [PMID 30021884]; TNRC6A (BioGRID) [PMID 29395067]; TNRC6B (BioGRID) [PMID 29395067]; TNRC6C (BioGRID) [PMID 29395067]; TRIM36 (BioGRID) [PMID 34079125]; TUBB4B (BioGRID) [PMID 35271311]; USP11 (IntAct/BioGRID) [PMID 19615732]; VASP (BioGRID) [PMID 34079125]; VIRMA (BioGRID) [PMID 29507755]; VPS33B (BioGRID) [PMID 29778605]; WNK1 (IntAct) [PMID 20936779]; XPO1 (BioGRID) [PMID 26673895]; YWHAB (IntAct/BioGRID) [PMID 36931259]; YWHAE (IntAct/BioGRID) [PMID 35271311, 36931259]; YWHAG (IntAct/BioGRID) [PMID 20936779, 36931259]; YWHAH (IntAct/BioGRID) [PMID 36931259]; YWHAQ (IntAct/BioGRID) [PMID 36931259]; YWHAZ (BioGRID) [PMID 20936779, 35271311, 36931259]; ZYX (BioGRID) [PMID 34079125].